congenital nongoitrous hypothyroidism 7
Xenopus tropicalis, Alliance of Genome Resources disease annotations

A congenital hypothyroidism characterized by normal-to-low T4 and normal-to-high thyrotropin levels, with reduced or absent pituitary responsiveness to thyrotropin-releasing hormone that has material basis in homozygous or compound heterozygous mutation in the TRHR gene on chromosome 8q23.1.

Identifier: DOID:0111836
Synonyms: central hypothyroidism due to TRH receptor deficiency; CHNG7; generalized thyrotropin-releasing hormone resistance; resistance to thyrotropin-releasing hormone syndrome; TRH resistance syndrome; TRHR-RELATED CONDITION
Parent terms: is a autosomal recessive disease; is a Congenital Nongoitrous Hypothyroidism
Evidence codes: IEA electronic annotation

Associated genes (1):
- trhr (thyrotropin releasing hormone receptor): implicated via orthology, IEA based on TRHR (Hsa)
